# oleate transmembrane transporter activity

Organism: Homo sapiens
Source: Gene Ontology annotations
Aspect: molecular function
Evidence codes: IDA direct assay; IMP mutant phenotype

Enables the transfer of oleate from one side of a membrane to the other.

Genes annotated directly (2):
- CD36 (CD36 molecule (CD36 blood group)): enables, IDA (part of long-chain fatty acid import across plasma membrane) PMID:24503477
- MFSD2A (MFSD2 lysolipid transporter A, lysophospholipid): enables, IMP PMID:26005865

Identifier: GO:1901480
Parent terms: is a long-chain fatty acid transmembrane transporter activity
